# Pancreatic Diseases

Organism: Homo sapiens
Source: miEAA, HMDD precursor

microRNAs (2):
hsa-let-7b, hsa-mir-495
